Organism: Danio rerio
Source: FishEnrichr library GO Biological Process 2018
Set type: genes annotated to a Gene Ontology biological process

Genes (13):
- ighv2-1 (immunoglobulin heavy variable 2-1)
- samsn1b (SAM domain, SH3 domain and nuclear localisation signals 1b)
- ighv4-7
- ighz
- ighv4-5 (immunoglobulin heavy variable 4-5)
- samsn1a (SAM domain, SH3 domain and nuclear localisation signals 1a)
- si:ch211-1a19
- si:ch211-180a12
- ighv6-2 (immunoglobulin heavy variable 6-2)
- ighv4-2 (immunoglobulin heavy variable 4-2)
- ighv4-1 (immunoglobulin heavy variable 4-1)
- igic1s1 (immunoglobulin light iota constant 1, s1)
- ighd (immunoglobulin heavy constant delta)

Gene list: regulation of B cell activation (GO:0050864)
